GeDiPNet 2023
Organism: Homo sapiens
Source: Enrichr
Each entry lists genes associated with a disease.

## Visceral Myopathy
Genes: TYMP, CLMP, RRM2B, LMOD1, MYH11, MYLK, ACTG2

## Short Sleeper Syndromes
Genes: IL1B, CHRNB2, POMC, CHRNA4, HTR7, BHLHE41, SLC6A3

## Cobalamin Deficiency
Genes: AMN, CUBN, BBS1, ABCD4, ZDHHC24

## Hypertensive Nephropathy
Genes: INF2, COL4A3, NPHS2, COL4A4, SLC3A1, UMOD

## Acromesomelic Dysplasia
Genes: SPAG8, NPR2, DMP1, GDF5, BMPR1B

## Temporal Arteritis
Genes: P4HA2, HLA-DRB9, PTPN22, PLG, HLA-DRB1

## Cree Leukoencephalopathy
Genes: EIF2B5, EIF2B4, EIF2B3, EIF2B2, EIF2B1

## Intermittent Lactic Acidemia
Genes: WWTR1, TANGO2, SLC25A42, FBP1, ATP5F1D

## Pituitary Dependent Hypercortisolism
Genes: POMC, USP8, CDH23, AIP, PPARG, GNAI2

## Glycosylphosphatidylinositol Deficiency
Genes: PIGC, PIGS, C1orf105, GPAA1, MYO19, PIGH

## Sex Differentiation Disorders
Genes: LHCGR, AKR1C2, HSD17B3, AKR1C1, AKR1C3

## Dacryocystitis
Genes: FGF10, BTNL2, FGFR3, FGFR2, TP63, HLA-DRB1

## Partington Syndrome
Genes: POLA1, GRIA3, KDM5C, RPL10, ARX, CASK, BRWD3, PAK3

## Fanconi Syndrome
Genes: GPX3, GATM, SLC34A1, NDUFAF6, SLC2A2, EHHADH, XPR1

## Hereditary Parkinson`s Disease
Genes: GIGYF2, GBA1, LRRK2, EIF4G1, DNAJC13, VPS35, SNCA

## Demyelinating Diseases
Genes: MAT1A, PRRX1, MOG, PMP22, IGF1, MBP, SIRT1, TP53

## Intravascular Hemolysis
Genes: G6PD, HP, HMOX1, SLC40A1, ATP7A, SOD1

## Dentin Dysplasia
Genes: CDH11, SMOC2, SSUH2, VPS4B, DSPP

## Bilateral Striopallidodentate Calcinosis
Genes: PDGFRB, MYORG, SLC20A2, PDGFB, JAM2, XPR1

## Frigidity
Genes: CYP17A1, GRIA3, GRIA1, CYP2D6, PRL, GRIK2

## Asperger Syndrome
Genes: NLGN4X, NLGN3, DISC1, VIP, SLC6A4

## Woolly Hair
Genes: KRT71, LPAR6, LIPH, KRT25, KRT74

## Diffuse Cutaneous Systemic Sclerosis
Genes: IRF5, CAV1, CCR6, CCN2, HLA-DRB1

## Distal Muscular Atrophy
Genes: GJB1, PNKP, TRPV4, VPS13A, ASAH1

## Distal Muscular Dystrophy
Genes: HSPB8, MATR3, TTN, GNE, MYH7

## Distal Myopathy
Genes: TIA1, KLHL9, ADSS1, FLNC, LDB3, TTN, SQSTM1, MYH7

## Encephalomalacia
Genes: COL3A1, DNMT3A, ANGPTL6, ENG, TGFBR3

## Dowling-Degos Disease
Genes: POGLUT1, PSENEN, KRT5, POFUT1, ADAM10

## Duchenne And Becker Muscular Dystrophy
Genes: TGFB1, POSTN, CD4, CCL2, DMD

## Capillary Malformation-Arteriovenous Malformation
Genes: RASA1, CCNH, STAMBP, CCM2, SLC12A9, EPHB4

## Osteochondroma
Genes: PRKAR1A, PTPN11, FGFR3, GLI3, TMEM94

## Chorioretinal Dystrophy
Genes: CREBBP, RNF216, EP300, VPS13B, UBE3B, PNPLA6

## Dysequilibrium Syndrome
Genes: TUBB2B, ATP8A2, WDR81, CA8, VLDLR

## Dyskeratosis Congenita, X-Linked
Genes: NPM1, DKC1, TERT, TERC, TINF2, GAR1, CD59

## Dysthymic Disorder
Genes: NTRK2, IL1RN, GAP43, MAOA, CRH, SLC6A4

## Ear Diseases
Genes: ORC6, CDT1, CDC45, SLC26A2, GMNN, ORC1, ORC4, CDC6

## Ear-Patella-Short Stature Syndrome
Genes: ORC6, CDT1, CDC45, GMNN, ORC1, ORC4, CDC6

## Gonadotropin-Resistant Ovary Syndrome
Genes: NR5A1, WT1, XPNPEP2, FMR1, CYP2C19, NFE2L2

## Triple Negative Breast Neoplasms
Genes: ANKLE1, YAP1, MIR873, LRP6, KRAS, MRE11

## Malignant Migrating Partial Seizures Of Infancy
Genes: KCNT1, SLC12A5, SLC25A22, TBC1D24, SCN1A, PLCB1

